Scaptomyza crassifemur: curated Gene Ontology annotations
Source: UniProt-GOA
Evidence codes: ISS sequence or structural similarity

alcohol dehydrogenase (NAD+) activity (molecular function, GO:0004022)
- Adh (Alcohol dehydrogenase): enables, ISS
